Relations of Saccharomyces cerevisiae CDC40 in curated interaction databases, through Pathway Commons

CDC40 interacts with AAR2 (IntAct) [PMID 16429126]; BUD31 (IntAct) [PMID 16429126]; CCR4 (BioGRID) [PMID 29158339]; CWC22 (IntAct) [PMID 16429126]; CWC25 (IntAct) [PMID 14690591]; ECM2 (IntAct) [PMID 16429126]; GBP2 (BioGRID) [PMID 24452287]; ISY1 (IntAct) [PMID 16429126]; LSM1 (IntAct) [PMID 16429126]; LSM2 (IntAct) [PMID 16429126]; LSM4 (IntAct) [PMID 16429126]; LSM5 (IntAct) [PMID 16429126]; LSM6 (IntAct) [PMID 16429126]; LSM7 (IntAct) [PMID 16429126]; MSL1 (IntAct) [PMID 16429126]; PRP19 (IntAct/BioGRID) [PMID 11884590, 14759368, 16429126, 18719252, 21386897]; SLU7 (BioGRID) [PMID 11991638]; SSA1 (IntAct) [PMID 19536198].
CDC40 is in a complex with BUD13 (IntAct) [PMID 14681455, 23742842]; BUD31 (IntAct) [PMID 14681455, 23742842]; CWC15 (IntAct) [PMID 14681455, 23742842]; CWC22 (IntAct) [PMID 14681455, 23742842]; CWC25 (IntAct) [PMID 14681455, 23742842]; CWC27 (IntAct) [PMID 14681455, 23742842]; ECM2 (IntAct) [PMID 14681455, 23742842]; ISY1 (IntAct) [PMID 14681455, 23742842]; MSL1 (IntAct) [PMID 14681455, 23742842]; PRP19 (IntAct) [PMID 14681455, 23742842]; SLU7 (IntAct) [PMID 14681455, 23742842]; SPP2 (IntAct) [PMID 14681455, 23742842]; SYF2 (IntAct) [PMID 14681455, 23742842].